# pyrimidine nucleotide metabolic process (GO:0006220)

Organism: Mus musculus
Source: miEAA, GO Annotations indirect mature

microRNAs (4):
- mmu-miR-124-3p
- mmu-miR-129-5p
- mmu-miR-3065-5p
- mmu-miR-338-5p
